# cytosine C-5 DNA demethylase activity

Organism: Macaca mulatta
Source: Gene Ontology annotations
Aspect: molecular function
Evidence codes: IBA biological aspect of ancestor; IEA electronic annotation

Catalysis of the reaction: methyl-dCpdG DNA + H2O = dCpdG DNA + methanol. This reaction is the hydrolytic removal of the methyl group on the 5 position of cytosine in DNA.

Genes annotated directly (2):
- USP30 (ubiquitin specific peptidase 30): enables, IBA
- ALKBH2 (alkB homolog 2, alpha-ketoglutarate dependent dioxygenase): enables, IBA; IEA

Identifier: GO:0051747
Synonyms: DNA methyltransferase activity acting on cytosine C-5
Parent terms: is a hydrolase activity; is a DNA demethylase activity
